Organism: Homo sapiens
Source: Enrichr library Rare Diseases GeneRIF ARCHS4 Predictions
Set type: genes associated with a disease
Resource: https://www.ncbi.nlm.nih.gov/gene/about-generif

Genes (200):
ACAP3, SREBF2, L1CAM, PRRC2B, TIMP2, PHLDB1, GSK3B, CLSTN3, PKD1P1, ZNF704, ARHGAP33, SEPTIN3, B4GALNT4, PRR12, TNRC18, PLXNA4, THRA, CHD3, HECTD4, ATP9A, KLC2, RERE, WDFY3, SPTAN1, TRIO,
KIF3C, NRXN2, SDC3, DYNLL2, EVC, ARHGAP35, SPTBN1, SYNGAP1, RUSC2, MPRIP, ADGRL1, LAMB1, MAPT, MRC2, FKBP10, CNTNAP1, ADD1, COL16A1, NCOR2, PXDN, DYNC1LI2, CELSR2, CHD4, BRSK1, GNAO1,
DYNC1H1, CELSR3, MTSS2, GPC1, BSN, MEIS3, SASH1, CIC, TSC2, LLGL1, MAP1A, PCDHGC3, ARHGEF25, NCAM1, ADGRB2, HUWE1, ZC3H7B, LTBP3, SLC22A17, DVL3, AP2B1, CSNK1E, TNPO2, AGAP1, CLIP3,
TAOK2, RBFOX2, SORT1, MLLT1, MEGF8, AFAP1, JCAD, ZFYVE9, FMNL2, PI4KA, FAM168B, BMPR2, HIPK2, PACS2, SEZ6L2, PTPRS, COL5A1, MAPK8IP3, MACF1, MAP4, SCRN1, SBF1, MTCL2, NISCH, KALRN,
ANKRD11, MAP4K4, NLGN2, KIF1A, PTMS, NUMA1, LAMC1, FAM168A, PDGFRB, FAM171A2, ADGRA2, RTN4, DPYSL3, MAP2, SKI, PAFAH1B1, GPSM1, SPAG9, USP22, BCAR1, DCLK1, TBC1D16, SPTBN2, ANKRD52, PTPRD,
PTK7, HDLBP, NFASC, YWHAG, NACAD, RAI1, DCTN1, ARHGEF17, KIF5C, CLIP2, CADM4, ARHGEF12, PIP5K1C, SGSM2, NPIPA1, ZMIZ1, ARHGAP21, ANK2, SPOCK1, NFE2L1, SH3PXD2B, RAB6B, SH3PXD2A, DAB2IP, AFF4,
KIF1B, LAMB2, GABBR1, APP, MYH10, FAM131B, B3GAT1, GDI1, CELF3, AFDN, SYT11, PSD3, EPB41L1, DKK3, PLXNA3, ENC1, PRRC2A, ZCCHC14, DCHS1, DLG4, ATN1, PLXNA1, PKD1, CTIF, ATRN,
NEO1, CNOT12, SELENON, TCAF1, GNAS, LRP1, RABGAP1, CDC42BPB, TTYH3, GTF2I, GPR107, PTPN23, GNB1, ABL1, NYAP1, ADAMTS7, KIRREL1, CORO2B, NDST1, TOM1L2, NFIX, RP11-958N24.1, SIN3B, TSPAN9, PLCG1

Set: X-linked periventricular heterotopia
